Organism: Mus musculus
Source: Rat Genome Database disease ontology annotations
Evidence codes: IAGP association of genotype and phenotype; IEP expression pattern; IGI genetic interaction; IMP mutant phenotype; ISO sequence orthology

Genes annotated directly (105):
- Adrb3 (adrenergic receptor, beta 3): ISO PMID:20203292
- Nos1 (nitric oxide synthase 1, neuronal): ISO PMID:11890749 | disease progression, ISO PMID:14760158
- Mpo (myeloperoxidase): ISO PMID:20954832 | severity, ISO PMID:16883063
- Il18 (interleukin 18): ISO PMID:20026745
- Cd14 (CD14 antigen): ISO PMID:20302606 | susceptibility, ISO PMID:19466271
- Il9 (interleukin 9): ISO PMID:12782818
- Ins2 (insulin II): ISO PMID:9252906
- Muc6 (mucin 6, gastric): IGI PMID:20309575
- Il1a (interleukin 1 alpha): severity, ISO PMID:8333775
- Hspd1 (heat shock protein 1 (chaperonin)): ISO PMID:8255671
- Plekhg6 (pleckstrin homology and RhoGEF domain containing G6): severity, ISO PMID:16463024
- Cd40lg (CD40 ligand): ISO PMID:15102009
- Gstm5 (glutathione S-transferase, mu 5): ISO PMID:15115915
- Adrb2 (adrenergic receptor, beta 2): ISO PMID:17502834; ISO PMID:20203292
- Mbl2 (mannose-binding lectin (protein C) 2): ISO from ClinVar PMID:10071515 | severity, ISO PMID:10449435; ISO PMID:16879250
- Chd7 (chromodomain helicase DNA binding protein 7): ISO from ClinVar PMID:16169932
- Cxcr3 (C-X-C motif chemokine receptor 3): ISO PMID:19017998
- Sftpb (surfactant associated protein B): ISO PMID:17507829
- Scnn1b (sodium channel, nonvoltage-gated 1 beta): IAGP from MouseDO; ISO from CTD PMID:16207733
- Csf3r (colony stimulating factor 3 receptor): ISO PMID:19293384
- Ndufs1 (NADH:ubiquinone oxidoreductase core subunit S1): IEP PMID:21518732
- Mir155 (microRNA 155): ISO PMID:27689251
- H2-M3 (histocompatibility 2, M region locus 3): ISO PMID:20044437
- Pik3cg (phosphatidylinositol-4,5-bisphosphate 3-kinase catalytic subunit gamma): ISO from ClinVar PMID:25741868
- Hc (hemolytic complement): severity, ISO PMID:3540828
- Ccr3 (C-C motif chemokine receptor 3): ISO PMID:19017998
- Scnn1g (sodium channel, nonvoltage-gated 1 gamma): ISO from CTD PMID:16463024
- Timp1 (tissue inhibitor of metalloproteinase 1): ISO PMID:25545245
- Ptgdr2 (prostaglandin D2 receptor 2): ISO PMID:18334635
- Edn1 (endothelin 1): ISO PMID:10445603
- Mif (macrophage migration inhibitory factor (glycosylation-inhibiting factor)): severity, ISO PMID:16179637
- Ctss (cathepsin S): ISO PMID:26185365
- Muc5b (mucin 5, subtype B, tracheobronchial): ISO PMID:11845304; ISO PMID:17255563
- Lep (leptin): severity, ISO PMID:18353734
- Slc6a14 (solute carrier family 6 (neurotransmitter transporter), member 14): ISO PMID:29635781; ISO PMID:36751320 | onset, ISO PMID:28756021 | severity, ISO PMID:35372502
- Cyp1a1 (cytochrome P450, family 1, subfamily a, polypeptide 1): severity, ISO PMID:14593914
- Ptgs2 (prostaglandin-endoperoxide synthase 2): ISO PMID:18711055; ISO PMID:20720307
- Mmp9 (matrix metallopeptidase 9): ISO PMID:17526676; ISO PMID:25545245
- Tnfrsf1a (tumor necrosis factor receptor superfamily, member 1a): ISO from CTD PMID:16463024 | severity, ISO PMID:16463024
- Il9r (interleukin 9 receptor): ISO PMID:12782818
- Il18bp (interleukin 18 binding protein): ISO PMID:20026745
- Il17a (interleukin 17A): ISO PMID:19342416; ISO PMID:21109552
- Nos3 (nitric oxide synthase 3, endothelial cell): ISO PMID:12406848
- Lta (lymphotoxin A): severity, ISO PMID:21993476
- Sftpd (surfactant associated protein D): ISO PMID:18211966
- Prss1 (serine protease 1 (trypsin 1)): ISO PMID:8625754
- Sftpa1 (surfactant associated protein A1): ISO PMID:15271694
- Irf1 (interferon regulatory factor 1): IEP PMID:10930443
- Ptx3 (pentraxin related gene): susceptibility, ISO PMID:20927127
- Fasl (Fas ligand): ISO PMID:10567629
- Cxcl1 (C-X-C motif chemokine ligand 1): ISO PMID:19597126
- Fas (Fas cell surface death receptor): severity, ISO PMID:18685642
- Tnf (tumor necrosis factor): ISO PMID:7537567 | severity, ISO PMID:21993476
- Ppara (peroxisome proliferator activated receptor alpha): ISO PMID:16875506
- Hspa1a (heat shock protein family A (Hsp70) member 1A): ISO PMID:21993476 | severity, ISO PMID:21993476
- Serpina3n (serine (or cysteine) peptidase inhibitor, clade A, member 3N): severity, ISO PMID:11120905
- Igfbp3 (insulin-like growth factor binding protein 3): ISO PMID:15310308
- Il6 (interleukin 6): ISO PMID:16403491; ISO PMID:20438838
- Clcn2 (chloride channel, voltage-sensitive 2): ISO PMID:8811102
- Sftpc (surfactant associated protein C): ISO PMID:15271694
- Ccl17 (C-C motif chemokine ligand 17): ISO PMID:18026571
- Muc1 (mucin 1, transmembrane): ISO PMID:19960788
- Hfe (homeostatic iron regulator): ISO from ClinVar PMID:11358905 | severity, ISO PMID:30291871
- Scnn1a (sodium channel, nonvoltage-gated 1 alpha): ISO from CTD PMID:15077107 | severity, ISO PMID:16463024
- Nos2 (nitric oxide synthase 2, inducible): ISO PMID:16517573
- Tgfb1 (transforming growth factor, beta 1): ISO from CTD; ISO from OMIM; ISO PMID:19830844; 1 more
- Hmox1 (heme oxygenase 1): ISO PMID:15184199
- Prss2 (serine protease 2): ISO PMID:8625754
- Gc (vitamin D binding protein): ISO PMID:6793502
- Igf1 (insulin-like growth factor 1): ISO PMID:22461702
- Hbb-b1 (hemoglobin, beta adult major chain): ISO PMID:1841815
- Bglap (bone gamma carboxyglutamate protein): ISO PMID:16622660
- Muc2 (mucin 2): ISO PMID:9155717
- Ager (advanced glycosylation end product-specific receptor): IEP PMID:24127697 | severity, ISO PMID:21993476
- Tlr4 (toll-like receptor 4): ISO PMID:20717938 | severity, IMP PMID:20522639
- Clca1 (chloride channel accessory 1): ISO PMID:15218996
- Akp3 (alkaline phosphatase 3, intestine, not Mn requiring): IEP PMID:21970994
- Ccl2 (C-C motif chemokine ligand 2): ISO PMID:20438838
- Cxcl3 (C-X-C motif chemokine ligand 3): ISO PMID:19597126
- Gstp1 (glutathione S-transferase, pi 1): ISO from GAD PMID:15118671
- Defb4 (defensin beta 4): ISO PMID:9843998
- Adrb1 (adrenergic receptor, beta 1): ISO PMID:20203292
- Plg (plasminogen): ISO from ClinVar
- Il13 (interleukin 13): ISO PMID:15463872
- Ccl4 (C-C motif chemokine ligand 4): ISO PMID:19386685; ISO PMID:20575639
- Dctn4 (dynactin 4): ISO from CTD PMID:22772370
- Tlr9 (toll-like receptor 9): ISO PMID:20837493
- C1qb (complement component 1, q subcomponent, beta polypeptide): ISO from ClinVar PMID:25741868
- Slc9a3 (solute carrier family 9 (sodium/hydrogen exchanger), member 3): ISO PMID:29635781
- Tsc2 (TSC complex subunit 2): ISO from ClinVar PMID:25741868
- Tlr5 (toll-like receptor 5): ISO PMID:18684966 | resistance, ISO PMID:21068401
- Gstm1 (glutathione S-transferase, mu 1): ISO PMID:24593045 | severity, ISO PMID:10195071; ISO PMID:23758905
- Cxcl9 (C-X-C motif chemokine ligand 9): ISO PMID:19597126
- Gstm3 (glutathione S-transferase, mu 3): ISO PMID:15115915
- Havcr2 (hepatitis A virus cellular receptor 2): ISO PMID:21263071
- Gclc (glutamate-cysteine ligase, catalytic subunit): ISO PMID:16690975
- Eng (endoglin): ISO from CTD PMID:30806029
- Il1b (interleukin 1 beta): ISO PMID:10515411 | severity, ISO PMID:19431193
- Ccl11 (C-C motif chemokine ligand 11): ISO PMID:17999785
- Il1rn (interleukin 1 receptor antagonist): ISO PMID:10515411; ISO PMID:12547728
- Chit1 (chitinase 1): ISO PMID:27056270
- Muc5ac (mucin 5, subtypes A and C, tracheobronchial/gastric): ISO PMID:17255563
- Gstt1 (glutathione S-transferase, theta 1): severity, ISO PMID:23758905; ISO PMID:24593045
- Cftr (CF transmembrane conductance regulator): IAGP from MouseDO; IMP PMID:11504703; IMP PMID:11823443; 61 more | disease progression, ISO PMID:17099022 | onset, ISO PMID:28756021 | severity, ISO PMID:11732487; ISO PMID:1283149; ISO PMID:1284535; 4 more
- Defb3 (defensin beta 3): ISO PMID:9843998

Shown not to apply (3):
- Cftr : no association, ISO PMID:19880712
- Gstm1 : no association, ISO PMID:20140303; ISO PMID:22407040
- Gstt1 : no association, ISO PMID:20140303; ISO PMID:22407040

Disease: cystic fibrosis
A syndrome that is characterized by the buildup of thick, sticky mucus that can damage many organs.
Identifier: DOID:1485
Synonyms: CF; CFM1; cystic fibrosis of pancreas; fibrocystic disease of pancreas; mucoviscidosis; pancreas fibrocystic disease
Parent terms: is a autosomal recessive disease; is a syndrome; is a pancreas disease; is a intestinal obstruction; is a lung disease; is a Infant, Newborn, Diseases
